negative regulation of smooth muscle cell migration
Gallus gallus, Gene Ontology annotations

Any process that stops, prevents, or reduces the frequency, rate or extent of smooth muscle cell migration.

Identifier: GO:0014912
Parent terms: is a regulation of smooth muscle cell migration; is a negative regulation of cell migration
Regulates: negatively regulates smooth muscle cell migration
Child terms with annotated genes: negative regulation of smooth muscle cell chemotaxis (2); negative regulation of vascular associated smooth muscle cell migration (2)
Aspect: biological process
Evidence codes: IEA electronic annotation

Genes annotated directly: involved in, IEA (5):
- BMPR1A (bone morphogenetic protein receptor type 1A)
- IGFBP5 (insulin like growth factor binding protein 5)
- TRIB1 (tribbles pseudokinase 1)
- SLIT2 (slit guidance ligand 2)
- A0A8V0XYB6

Further genes annotated to more specific terms (3):
ADIPOQ, MEF2C, CORO1B
